zfh1 (Zn finger homeodomain 1)
Drosophila melanogaster, ChIP-Atlas target genes

Method: ChIP-seq peaks within 1 kb of the transcription start site, averaged over public experiments; at most 1,000 genes are listed

Genes ranked by mean peak score (1000):
CG12679, Gnpnat, CG18063, so, Gp150, dac, dpn, Tlk, Rala, ORY, RpL23A, raskol, CG8173, COX7AL2, vig, Liprin-alpha, homer, TRAM, dpp, CG6574, Mpcp2, CG43246, Socs36E, Mnn1, CG17681,
tup, Cerk, Abl, cib, Dscam1, CG1142, Abcd3, CG7655, alt, CG12054, ATPsynC, CG9175, cic, BTBD9, Atg8a, CG42788, Rubicon, TyrR, Vha55, Snx3, CG13300, grn, CG18754, D, Slu7,
Pkc98E, Sox21b, sll, CG6295, Tpst, CG46311, Ubx, siz, Awh, Mhcl, Akt, miple2, CG3548, ATPsynF, T48, ro, smg, CG5087, abd-A, aqrs, Papss, sl, N, CG13917, pico,
ec, CG12885, Mst57Da, alpha4GT2, Fbxl7, CG12680, phyl, Svil, RpS20, CG17271, kni, CG42340, CG3918, bgm, Gas8, upd2, CG13739, CG33500, CG1354, cindr, Diedel, CG2310, eyg, RpL30, ed,
CG33946, Oatp30B, inc, lin-28, Ntan1, CG11050, ctrip, Nup205, nemy, CG14795, TER94, Galphai, PolA2, CG31064, Atxn7, ecd, dpr3, CG13806, mub, CG2924, Sar1, svp, Hers, CG42747, CG6023,
CG3358, sgll, CG2993, Lime, peo, Tollo, sli, D19B, CG43293, hry, vn, mam, seq, Kdm4B, CG17724, Men-b, CG6051, CG33771, CG33770, CG33769, CG33768, CG31637, Ogdh, Snp, CG13501,
shn, Hacd2, Tailor, alphaTub84B, THADA, RasGAP1, Snx27, Tab2, mip40, SsRbeta, Pgm1, Mfe2, CG33170, mld, CheB93b, Dll, CG7255, aqz, CG9171, CkIalpha, dod, RpS28a, Mgat2, Axn, AGO2,
Psc, Fib, CG3085, CG14187, chic, ck, CG33679, prage, Adar, CG2059, CG1677, shg, cpa, bel, CG17574, eya, Adss, RpL22, frtz, DPCoAC, CG5180, CG3626, Dlg5, CG4970, CG33169,
twi, Tsp86D, SelR, Imp, His4:CG33909, His4:CG33905, His4:CG33903, His4:CG33901, His4:CG33889, His4:CG33887, His4:CG33885, His4:CG33883, His4:CG31611, hb, SNF4Agamma, CG32812, Chd1, Bem46, RpL41, NaCP60E, His3:CG33866, His3:CG33863, His3:CG33860, His3:CG33857, His3:CG33854,
His3:CG33851, His3:CG33848, His3:CG33845, His3:CG33842, His3:CG33839, His3:CG33836, His3:CG33833, His3:CG33830, His3:CG33827, His3:CG33824, His3:CG33821, His3:CG33818, His3:CG33815, His3:CG33812, His3:CG33809, His3:CG33806, His3:CG33803, His3:CG31613, His2B:CG33904, His2B:CG33898, His2B:CG33896, His2B:CG33894, His2B:CG33892, His2B:CG33890, His2B:CG33868,
comm2, S, ast, Pits, Unc-115a, gudu, CrebB, CG5149, CG43693, CG8306, Atox1, cg, trn, Kr, CG31041, alph, Toll-7, mRpS16, Dfd, Su(dx), lectin-22C, His2B:CG33910, His2B:CG33908, His2B:CG33906, His2B:CG33902,
His2B:CG33900, His2B:CG33888, His2B:CG33886, His2B:CG33884, His2B:CG33880, His2B:CG33878, His2B:CG33870, His2B:CG17949, Rtnl1, CG2991, sdk, CG10466, CdGAPr, RhoU, Naxe, esg, Cdk4, Doc3, Lk6, RpL7, Ripalpha, mRpL53, CG33155, AGO1, Abd-B,
eIF4G2, CG33111, Dys, gish, ap, Socs16D, salm, Spp, nAChRbeta3, yki, Gpat4, CG2162, CG31223, pnt, Dis3, Rrp5, Tfb5, CG31917, pnr, Keap1, Top2, CG10026, bic, Hr39, kay,
His2A:CG33829, His2A:CG33826, His2A:CG33823, His2A:CG33820, His2A:CG33817, His2A:CG33814, His2A:CG33808, His2A:CG31618, pnut, wg, MFS14, Cyfip, Fkbp39, Klp98A, CG11109, Arf1, CG11964, mys, fs(1)h, odd, trbd, dmt, grh, brk, His2A:CG33865,
His2A:CG33862, His2A:CG33850, His2A:CG33847, His2A:CG33844, His2A:CG33841, His2A:CG33838, His2A:CG33835, His2A:CG33832, CG15629, betaCOP, Sirup, CG7227, kuz, B4, CG7692, CG31626, pan, Fuca, CG11714, Ptx1, spi, H15, Taf1, rib, ph-p,
Rac2, unk, dikar, Set2, CG1998, P58IPK, tou, tin, CG2201, bap, Sox14, 14-3-3zeta, TAF1C-like, MESK2, atl, numb, Df31, CG3529, CG3009, lace, Sxl, InR, ttk, 18w, oc,
psq, Nup44A, ACC, Sema2a, CG32037, CG14434, trbl, CG14478, hid, Rack1, mts, Lac, Mob2, knrl, drm, ATPsynE, Afti, RhoGEF3, Ptpmeg2, Manf, kuk, CG14879, ASPP, Ltn1, CG9300,
DCTN1-p150, CG8833, IntS6, Rtel1, Ptp10D, cno, sc, fj, Sirt1, DnaJ-H, Csp, CG11523, Polr2E, Drat, CG43711, VepD, shot, CG5273, CG31038, GATAd, Spec2, RpL13A, Dph4, vg, phu,
CG16779, simj, Gyc76C, CG42637, Pino, Vps13, boca, Ubr1, CG17544, bnl, trh, BNIP3, CG3097, kek5, Indy, jar, apt, CG13096, Ufd1, nero, NaPi-III, CG1910, sktl, CG42249, Wsck,
CG33502, CG32857, CG32500, htl, tko, zld, lbk, CG10731, dbr, NetA, CG6424, CG46315, Rint1, RhoGEF4, Rab2, Mob4, stumps, Ythdc1, CG12010, PhKgamma, Nost, CG10098, Alh, insc, arr,
hppy, CG4174, CG13380, CG43658, Ziz, Obp28a, MFS10, CG32638, CG15717, SelT, RpS17, MTF-1, H2.0, CG13996, CG9801, Nasp, ckn, Pez, Cpr, UQCR-Q, Eaf, CG34250, NFAT, SKIP, CG13921,
c12.2, c12.1, PolrMT, CG14339, Rop, Ras64B, g, Rpe, Pdrg1, Pal1, Caf1-180, HnRNP-K, nanos, CG11779, CG12236, CG7011, TP53INP, CG15019, r, Nemp, pyd, Dronc, CG6685, PAN3, CG32486,
ago, SteXh:CG42398, Tsp42Ea, CG30159, Tapdelta, gprs, Alk, Diap1, Acyp2, Muc26B, CG9667, Arl8, aus, Ppa, Baldspot, Fsn, Dp, wb, Tsp42Ee, Tsp42Ed, CG3847, Ubqn, ovo, dome, cnc,
rtv, Dlic, CG5885, CG4598, CG14414, Arp2, yrt, Ubc6, Not1, Nt5c, CG14502, Lim1, mRpL11, HtrA2, RpL3, CG6693, CG43867, SecS, kra, NKAIN, eIF3a, CG1074, CG9331, CAP, SPoCk,
Tak1, csw, Myo31DF, CG6094, Glys, CG5953, RpS29, PAN2, AIMP1, CG13430, BORCS7, Ocrl, eIF2Bepsilon, lilli, scny, disco, Toll-9, in, hkb, sna, jvl, eff, Hacd1, Scr, Cad99C,
LRP1, CG14757, mid, Vsx2, drongo, dco, CG43131, jumu, NTPase, E2f1, Map205, Jupiter, CG14710, tara, HmgZ, SoxN, disco-r, Inx2, Tmhs, hh, Aprt, FAM21, CG11180, Inx3, Epac,
CG13894, tey, eIF3g1, nsl1, Rpp20, COX6B, CG33932, CG18809, Ppn, CG4036, Su(var)2-HP2, Sec61beta, CG30089, CG6966, RpL23, CG13531, su(Hw), Polr2I, CG31798, Chs2, PAPLA1, EcR, CtsL1, Meltrin, ph-d,
p24-1, Optix, LanB2, toc, SIFaR, clu, CG8441, His2B:CG33882, comm, CG8149, chrb, Oda, caps, eIF2A, Prosbeta5, dgo, Fas3, mRpL1, CG9626, His2B:CG33876, His2B:CG33874, His2B:CG33872, E(spl)malpha-BFM, chn, polo,
Tm1, vsg, SH3PX1, CG2004, CG1785, bol, skd, sba, CG31141, Vha16-1, RpS15Aa, CG15747, bark, tna, SmD3, rt, His4:CG33881, His4:CG33879, His4:CG33877, Obp99b, CG33791, CG18170, CG12104, ced-6, CG8788,
CG44286, alc, Ip6k, jing, CG32795, Pgant9, bi, MFS3, Hph, His4:CG33899, His4:CG33897, His4:CG33895, His4:CG33893, His4:CG33891, TTLL12, puml, ush, CG3556, Polr1D, Fkbp14, fwd, Klp31E, CG5355, moody, His4:CG33907,
Dgat2, mthl14, E(bx), Rcc1, CG30338, CG1902, CG10479, snRNP-U1-C, gukh, CG42268, Rh5, scrib, plum, CG1640, beat-IIIc, egl, CG13560, Hsp70Bc, BobA, Sin3A, retn, Itpr, RhoL, insb, CG45218,
His4:CG33869, TTLL4A, Mef2, Ssdp, RpS16, CG7985, CG4294, CG3638, robo2, nvy, meso18E, RnpS1, neur, mura, CG13029, htk, ppk29, eEF5, ps, tal-AA, tal-3A, tal-2A, tal-1A, Taf4, Dhx15,
cos, upd1, Mondo, CycE, crc, aos, Nup98-96, mbc, l(3)05822, Dlc90F, Acer, c(3)G, E(spl)m4-BFM, atos, eas, CG31516, CG10428, aux, unc-5, Eip75B, RapGAP1, r-l, pdm2, dmrt93B, Traf4,
dre4, E(spl)m2-BFM, CG4293, Appl, Doc2, Mvl, Gmap, C1GalTA, Sec24CD, Pep, cad, pre-lola-G, Kap3, Him, CG34348, wdb, wcy, CG4949, pros, SC35, Frl, eRF3, CG13484, lab, kibra,
Su(z)2, ems, CG6282, CG5989, mfrn, Gp93, imd, Dp1, zpg, Rexo5, ptc, betaTub60D, MBD-like, klar, AP-1mu, sta, pdm3, kmr, CG32182, Adgf-A2, CG1628, Tsp96F, SppL, CG43736, fs(1)N,
Der-1, DAAM, tun, Pat1, CG8249, His2Av, ball, NetB, Trf2, lawc, Miga, CG1440, woc, zf30C, Dhpr, srl, run, trx, Brd, ND-B14.5B, His1:CG33813, His1:CG31617, Stat92E, Uba1, Snoo,
RpL11, ex, milt, Agpat2, Sec61alpha, GstS1, Daxx, HGTX, CG11030, caup, Oatp74D, ry, cbt, His4:CG33875, His4:CG33873, His4:CG33871, His2A:CG33859, His2A:CG33856, His2A:CG33853, CG43072, SP1173, mira, Naa40, Kul, CG18731,
CG12163, pzg, CG12974, mib1, corto, ci, pbl, L, CG30389, tsh, scyl, stx, ras, CG32407, PXo, smal, glec, E(spl)m8-HLH, ssp3, dve, w, cnn, Dr, Sik3, chk,
CG45092, fl(2)d, CG46388, CG13339, Pop4, nmo, l(2)k01209, cnk, CG5004, eve, Vha44, NimC4, Hmgs, CG14561, Prx6c, hrg, Hsp70Bb, Usp32, Syx1A, Rab8, CG44838, Mapmodulin, aru, Bx, mad2,
vri, CG11629, Dd, CG1486, mus312, mrva, CG42307, CG7029, B-H1, CG31431, CG31174, Xrp1, Sgsh, Sema1b, Rho1, CG8414, CG34376, CG34288, px, CG11362, magu, for, Ero1L, Nf-YB, CG10462
